positive regulation of transforming growth factor beta3 production
Mus musculus, Gene Ontology annotations

Any process that activates or increases the frequency, rate, or extent of production of transforming growth factor-beta3.

Identifier: GO:0032916
Synonyms: positive regulation of TGF-B3 production; positive regulation of TGFB3 production; positive regulation of transforming growth factor-beta3 production; up regulation of transforming growth factor-beta3 production; up-regulation of transforming growth factor-beta3 production; upregulation of transforming growth factor-beta3 production
Parent terms: is a regulation of transforming growth factor beta3 production; is a positive regulation of transforming growth factor beta production
Regulates: positively regulates transforming growth factor beta3 production
Aspect: biological process
Evidence codes: IEA electronic annotation; ISO sequence orthology

Genes annotated directly (2):
- Smad3 (SMAD family member 3): involved in, ISO; IEA
- Creb1 (cAMP responsive element binding protein 1): involved in, ISO; IEA
